# GO0006573 valine metabolic process

Organism: Homo sapiens
Source: miEAA, miRWalk GO mature

microRNAs (13):
hsa-miR-1229-3p, hsa-miR-124-3p, hsa-miR-192-5p, hsa-miR-215-5p, hsa-miR-222-3p, hsa-miR-23b-3p, hsa-miR-32-5p, hsa-miR-320e, hsa-miR-324-3p, hsa-miR-34a-5p, hsa-miR-484, hsa-miR-615-3p, hsa-miR-93-3p
